Disease: hypertension
Species: Saccharomyces cerevisiae S288C
Database: Alliance of Genome Resources disease annotations
Description: An artery disease characterized by chronic elevated blood pressure in the arteries.
Identifier: DOID:10763
Synonyms: high blood pressure; high blood pressures; HTN; hyperpiesia; vascular hypertensive disorder
Parent terms: is a artery disease
Child terms with annotated genes: essential hypertension (12); secondary hypertension (15); pulmonary hypertension (58); Pregnancy-Induced Hypertension (28)
Evidence codes: IEA electronic annotation

Associated genes (99):
- CTT1 (catalase T): marker via orthology, IEA based on Cat (Rno)
- FMO1 (N,N-dimethylaniline monooxygenase): implicated via orthology, IEA based on FMO3 (Hsa)
- ERR2 (phosphopyruvate hydratase ERR2): marker via orthology, IEA based on ENO2 (Hsa); IEA based on Eno1 (Rno)
- TIF4632 (translation initiation factor eIF4G): marker via orthology, IEA based on Eif4g2 (Rno)
- NMA111 (Nma111p): implicated via orthology, IEA based on HTRA1 (Hsa)
- ENO2 (phosphopyruvate hydratase ENO2): marker via orthology, IEA based on ENO2 (Hsa); IEA based on Eno1 (Rno)
- YNR064C (epoxide hydrolase): implicated via orthology, IEA based on EPHX2 (Hsa); IEA based on Ephx2 (Rno)
- SOD1 (superoxide dismutase SOD1): marker via orthology, IEA based on SOD1 (Hsa), Sod1 (Rno) | implicated via orthology, IEA based on SOD1 (Hsa)
- MGM1 (dynamin-related GTPase MGM1): marker via orthology, IEA based on Opa1 (Rno)
- PEP4 (proteinase A): implicated via orthology, IEA based on REN (Hsa), Ren (Rno) | marker via orthology, IEA based on Ren (Rno)
- YPK2 (putative protein kinase YPK2): implicated via orthology, IEA based on SGK1 (Hsa)
- GPA1 (guanine nucleotide-binding protein subunit alpha): implicated via orthology, IEA based on Gnai2 (Rno) | marker via orthology, IEA based on Gnai2 (Rno), Gnai3 (Rno)
- YLR001C (uncharacterized protein): marker via orthology, IEA based on Postn (Rno)
- ALD6 (aldehyde dehydrogenase (NADP(+)) ALD6): implicated via orthology, IEA based on ALDH2 (Hsa)
- DYN2 (dynein light chain): implicated via orthology, IEA based on Dynll1 (Rno)
- HDA1 (histone deacetylase HDA1): marker via orthology, IEA based on Hdac6 (Rno)
- COX4 (cytochrome c oxidase subunit IV): marker via orthology, IEA based on Cox5b (Rno)
- VPS73 (putative sugar transporter): marker via orthology, IEA based on Slc2a1 (Rno), Slc2a3 (Rno)
- LTE1 (mitotic regulator LTE1): implicated via orthology, IEA based on RASGRP3 (Hsa)
- RAD51 (recombinase RAD51): implicated via orthology, IEA based on Rad51 (Rno)
- PTP3 (tyrosine protein phosphatase PTP3): implicated via orthology, IEA based on PTPRD (Hsa), Ptprj (Rno); IEA based on PTPRD (Hsa) | marker via orthology, IEA based on Ptprc (Rno)
- SSA3 (Hsp70 family ATPase SSA3): marker via orthology, IEA based on HSPA8 (Hsa)
- ALD3 (aldehyde dehydrogenase (NAD(+)) ALD3): implicated via orthology, IEA based on ALDH2 (Hsa)
- HTA1 (histone H2A): implicated via orthology, IEA based on H2ax (Rno)
- HXK1 (hexokinase 1): marker via orthology, IEA based on Hk2 (Rno) | implicated via orthology, IEA based on GCK (Hsa)
- HSP60 (chaperone ATPase HSP60): marker via orthology, IEA based on Hspd1 (Rno)
- AAH1 (adenine deaminase): implicated via orthology, IEA based on Ada (Rno)
- TOR1 (phosphatidylinositol kinase-related protein kinase TOR1): implicated via orthology, IEA based on Mtor (Rno)
- PLC1 (phosphatidylinositol phospholipase C): marker via orthology, IEA based on Plcd1 (Rno)
- ALD2 (aldehyde dehydrogenase (NAD(+)) ALD2): implicated via orthology, IEA based on ALDH2 (Hsa)
- SSA1 (Hsp70 family ATPase SSA1): marker via orthology, IEA based on HSPA8 (Hsa)
- TOR2 (phosphatidylinositol kinase-related protein kinase TOR2): implicated via orthology, IEA based on Mtor (Rno)
- PMC1 (calcium-transporting ATPase PMC1): marker via orthology, IEA based on Atp2b1 (Rno)
- GZF3 (Gzf3p): implicated via orthology, IEA based on GATA5 (Hsa)
- RDI1 (Rdi1p): marker via orthology, IEA based on Arhgdia (Rno)
- RAD57 (putative DNA-dependent ATPase RAD57): implicated via orthology, IEA based on XRCC3 (Hsa)
- ACT1 (actin): marker via orthology, IEA based on Actc1 (Rno)
- NRE1 (sepiapterin reductase family protein): implicated via orthology, IEA based on HSD11B1 (Hsa)
- VPS30 (beclin 1): marker via orthology, IEA based on Becn1 (Rno)
- BOR1 (Bor1p): marker via orthology, IEA based on Slc4a4 (Rno)
- GLR1 (glutathione-disulfide reductase GLR1): marker via orthology, IEA based on GSR (Hsa), Gsr (Rno)
- MCM1 (transcription factor MCM1): implicated via orthology, IEA based on Srf (Rno)
- CAR1 (arginase): implicated via orthology, IEA based on Arg1 (Rno), Arg2 (Rno)
- ERR1 (phosphopyruvate hydratase ERR1): marker via orthology, IEA based on Eno1 (Rno); IEA based on ENO2 (Hsa)
- MHT1 (S-adenosylmethionine-homocysteine S-methyltransferase MHT1): implicated via orthology, IEA based on MTR (Hsa)
- GPA2 (guanine nucleotide-binding protein subunit alpha): marker via orthology, IEA based on Gnai2 (Rno), Gnai3 (Rno) | implicated via orthology, IEA based on Gnai2 (Rno)
- HEM2 (porphobilinogen synthase HEM2): implicated via orthology, IEA based on ALAD (Hsa)
- ATG7 (Atg7p): marker via orthology, IEA based on Atg7 (Rno)
- YPL088W (aldo-keto reductase superfamily protein): marker via orthology, IEA based on Kcnab1 (Rno)
- AIM14 (putative metalloreductase): implicated via orthology, IEA based on Nox4 (Rno) | marker via orthology, IEA based on Cybb (Rno), Nox4 (Rno)
- SCH9 (serine/threonine protein kinase SCH9): implicated via orthology, IEA based on Akt1 (Rno)
- VMR1 (putative ATP-binding cassette multidrug transporter VMR1): implicated via orthology, IEA based on ABCC8 (Hsa)
- SSA2 (Hsp70 family chaperone SSA2): marker via orthology, IEA based on HSPA8 (Hsa)
- SOD2 (superoxide dismutase SOD2): implicated via orthology, IEA based on SOD2 (Hsa), Sod2 (Rno)
- CPA2 (carbamoyl-phosphate synthase (glutamine-hydrolyzing) CPA2): marker via orthology, IEA based on Cps1 (Rno)
- TIF4631 (translation initiation factor eIF4G): marker via orthology, IEA based on Eif4g2 (Rno)
- HOS1 (histone deacetylase): marker via orthology, IEA based on Hdac8 (Rno)
- VVS1 (Vvs1p): marker via orthology, IEA based on Slc2a1 (Rno), Slc2a3 (Rno)
- GLK1 (glucokinase): implicated via orthology, IEA based on GCK (Hsa)
- UGA1 (4-aminobutyrate transaminase): implicated via orthology, IEA based on Abat (Rno)
- CDC19 (pyruvate kinase CDC19): marker via orthology, IEA based on Pkm (Rno)
- FOL2 (GTP cyclohydrolase I): implicated via orthology, IEA based on GCH1 (Hsa), Gch1 (Rno); IEA based on GCH1 (Hsa) | marker via orthology, IEA based on Gch1 (Rno)
- HXK2 (hexokinase 2): implicated via orthology, IEA based on GCK (Hsa) | marker via orthology, IEA based on Hk2 (Rno)
- HMX1 (Hmx1p): marker via orthology, IEA based on Hmox1 (Rno) | implicated via orthology, IEA based on HMOX1 (Hsa), Hmox1 (Rno); IEA based on HMOX1 (Hsa)
- AQY1 (Aqy1p): marker via orthology, IEA based on Aqp1 (Rno), Aqp2 (Rno), Aqp4 (Rno)
- YML131W (uncharacterized protein): marker via orthology, IEA based on Ptgr1 (Rno)
- RHO1 (Rho family GTPase RHO1): marker via orthology, IEA based on Rhoa (Rno)
- MRK1 (putative serine/threonine protein kinase MRK1): marker via orthology, IEA based on Gsk3b (Rno)
- ATG8 (ubiquitin-like protein ATG8): marker via orthology, IEA based on Map1lc3a (Rno)
- SST2 (GTPase-activating protein SST2): marker via orthology, IEA based on Rgs2 (Rno), Rgs4 (Rno)
- ATP1 (F1F0 ATP synthase subunit alpha): marker via orthology, IEA based on Atp5f1a (Rno)
- PTP1 (tyrosine protein phosphatase PTP1): implicated via orthology, IEA based on PTPRD (Hsa), Ptprj (Rno); IEA based on PTPRD (Hsa) | marker via orthology, IEA based on Ptpn1 (Rno); IEA based on Ptprc (Rno)
- GAT1 (Gat1p): implicated via orthology, IEA based on GATA5 (Hsa)
- CTA1 (catalase A): marker via orthology, IEA based on Cat (Rno)
- PYK2 (pyruvate kinase PYK2): marker via orthology, IEA based on Pkm (Rno)
- MYO1 (myosin 1): marker via orthology, IEA based on Myh7 (Rno)
- CTS2 (putative chitinase): marker via orthology, IEA based on Chi3l1 (Rno)
- PKC1 (protein kinase C): marker via orthology, IEA based on PRKCD (Hsa), Prkcd (Rno) | implicated via orthology, IEA based on Prkca (Rno), Prkcb (Rno), Prkcd (Rno), Prkce (Rno)
- FRE8 (putative ferric-chelate reductase): implicated via orthology, IEA based on Nox4 (Rno) | marker via orthology, IEA based on Cybb (Rno), Nox4 (Rno)
- RGS2 (GTPase-activating protein RGS2): marker via orthology, IEA based on Rgs5 (Rno)
- FRE5 (putative ferric-chelate reductase): marker via orthology, IEA based on Cybb (Rno), Nox4 (Rno) | implicated via orthology, IEA based on Nox4 (Rno)
- RIM11 (serine/threonine protein kinase RIM11): marker via orthology, IEA based on Gsk3b (Rno)
- HOG1 (mitogen-activated protein kinase HOG1): implicated via orthology, IEA based on Mapk8 (Rno)
- YLL053C (uncharacterized protein): marker via orthology, IEA based on Aqp1 (Rno), Aqp2 (Rno)
- EMI2 (putative glucokinase): implicated via orthology, IEA based on GCK (Hsa)
- OGG1 (8-oxoguanine glycosylase OGG1): implicated via orthology, IEA based on OGG1 (Hsa)
- SKO1 (Sko1p): implicated via orthology, IEA based on Atf2 (Rno)
- FZO1 (mitofusin): marker via orthology, IEA based on Mfn2 (Rno)
- STE4 (G protein subunit beta): implicated via orthology, IEA based on GNB3 (Hsa)
- ENO1 (phosphopyruvate hydratase ENO1): marker via orthology, IEA based on ENO2 (Hsa); IEA based on Eno1 (Rno)
- ERR3 (phosphopyruvate hydratase ERR3): marker via orthology, IEA based on ENO2 (Hsa); IEA based on Eno1 (Rno)
- ALD5 (aldehyde dehydrogenase (NAD(P)(+)) ALD5): implicated via orthology, IEA based on ALDH2 (Hsa)
- GTT2 (glutathione transferase GTT2): implicated via orthology, IEA based on GSTT1 (Hsa)
- SSA4 (Hsp70 family chaperone SSA4): marker via orthology, IEA based on HSPA8 (Hsa)
- FOX2 (bifunctional hydroxyacyl-CoA dehydrogenase/enoyl-CoA hydratase FOX2): marker via orthology, IEA based on Hsd17b4 (Rno)
- YPK1 (serine/threonine protein kinase YPK1): implicated via orthology, IEA based on SGK1 (Hsa)
- BNA5 (kynureninase): implicated via orthology, IEA based on Kynu (Rno)
- ALD4 (aldehyde dehydrogenase (NADP(+)) ALD4): implicated via orthology, IEA based on ALDH2 (Hsa)
- IRC24 (sepiapterin reductase family protein IRC24): implicated via orthology, IEA based on HSD11B1 (Hsa)

Further genes annotated to more specific terms (54):
- AAT1 (aspartate transaminase AAT1)
- AAT2 (aspartate transaminase AAT2)
- ABF2 (DNA-binding protein ABF2)
- ANB1 (translation elongation factor eIF-5A)
- ARA1 (D-arabinose 1-dehydrogenase (NAD(P)(+)) ARA1)
- BNA2 (dioxygenase BNA2)
- BNI4 (Bni4p)
- BUD2 (GTPase-activating protein BUD2)
- DAL80 (Dal80p)
- DIA4 (putative serine--tRNA ligase DIA4)
- DNM1 (dynamin-related GTPase DNM1)
- DYS1 (deoxyhypusine synthase)
- EST2 (telomerase reverse transcriptase)
- EUG1 (protein disulfide isomerase EUG1)
- FIS1 (Fis1p)
- FRE7 (putative ferric-chelate reductase)
- FUS3 (mitogen-activated serine/threonine-protein kinase FUS3)
- GCN2 (serine/threonine-protein kinase GCN2)
- GCY1 (glycerol 2-dehydrogenase (NADP(+)) GCY1)
- GPX1 (glutathione peroxidase GPX1)
- GPX2 (glutathione peroxidase GPX2)
- GRE3 (trifunctional aldehyde reductase/xylose reductase/glucose 1-dehydrogenase (NADP(+)))
- HEM1 (5-aminolevulinate synthase)
- HMG1 (hydroxymethylglutaryl-CoA reductase (NADPH) HMG1)
- HMG2 (hydroxymethylglutaryl-CoA reductase (NADPH) HMG2)
- HOS2 (histone deacetylase HOS2)
- HOS4 (Hos4p)
- HSC82 (Hsp90 family chaperone HSC82)
- HSP82 (Hsp90 family chaperone HSP82)
- HYP2 (translation elongation factor eIF-5A)
- HYR1 (peroxiredoxin HYR1)
- ISU1 (iron-binding protein ISU1)
- ISU2 (putative iron-binding protein ISU2)
- KIN28 (TFIIH complex serine/threonine-protein kinase subunit KIN28)
- KSS1 (mitogen-activated serine/threonine-protein kinase KSS1)
- LIA1 (deoxyhypusine monooxygenase)
- MET12 (methylenetetrahydrofolate reductase (NAD(P)H) MET12)
- MET13 (methylenetetrahydrofolate reductase (NAD(P)H) MET13)
- NGK1 (hexokinase)
- NPL3 (mRNA-binding protein NPL3)
- PDI1 (protein disulfide isomerase PDI1)
- POL30 (proliferating cell nuclear antigen)
- RAD9 (chromatin-binding protein RAD9)
- RMT2 (protein-arginine N5-methyltransferase)
- RPD3 (histone deacetylase RPD3)
- TEP1 (putative phosphatidylinositol-3,4,5-trisphosphate 3-phosphatase)
- TMA108 (Tma108p)
- TOK1 (Tok1p)
- TOP2 (DNA topoisomerase 2)
- YJR096W (aldo-keto reductase superfamily protein)
- YPK9 (putative acid anhydride hydrolase)
- YPR1 (trifunctional aldehyde reductase/carbonyl reductase (NADPH)/glucose 1-dehydrogenase (NADP(+)) YPR1)
- YVC1 (Yvc1p)
- ZWF1 (glucose-6-phosphate dehydrogenase)
